# mitotic DNA replication initiation

Organism: Mus musculus
Source: Gene Ontology annotations
Aspect: biological process
Evidence codes: IBA biological aspect of ancestor; IEA electronic annotation; ISO sequence orthology

Any DNA replication initiation involved in mitotic cell cycle DNA replication.

Genes annotated directly (5):
- Mcm3 (minichromosome maintenance complex component 3): involved in, IBA
- Mcm2 (minichromosome maintenance complex component 2): involved in, IBA
- Pola1 (polymerase (DNA directed), alpha 1): involved in, IEA
- Cdt1 (chromatin licensing and DNA replication factor 1): involved in, IEA; ISO
- Mcm4 (minichromosome maintenance complex component 4): involved in, IBA

Identifier: GO:1902975
Synonyms: DNA replication initiation involved in mitotic cell cycle DNA replication
Parent terms: is a nuclear cell cycle DNA replication initiation; is a mitotic cell cycle process; part of mitotic DNA replication
